response to interferon-beta
Homo sapiens, Harmonizome dataset GO Biological Process Annotations 2025

Any process that results in a change in state or activity of a cell or an organism (in terms of movement, secretion, enzyme production, gene expression, etc.) as a result of an interferon-beta stimulus. Interferon-beta is a type I interferon. (Gene Ontology, GO_0035456)

Link: http://amigo.geneontology.org/amigo/term/GO:0035456
Set type: biological process
Association: gene-biological process associations from curated gene annotations
Measurement: association by literature curation

Genes (30):
- CALM1 (calmodulin 1)
- CDC34 (cell division cycle 34, ubiquitin conjugating enzyme)
- IKBKE (inhibitor of nuclear factor kappa B kinase subunit epsilon)
- MNDA (myeloid cell nuclear differentiation antigen)
- CAMK2A (calcium/calmodulin dependent protein kinase II alpha)
- SHFL (shiftless antiviral inhibitor of ribosomal frameshifting)
- BST2 (bone marrow stromal cell antigen 2)
- AIM2 (absent in melanoma 2)
- PNPT1 (polyribonucleotide nucleotidyltransferase 1)
- HTRA2 (HtrA serine peptidase 2)
- IRF1 (interferon regulatory factor 1)
- PLSCR1 (phospholipid scramblase 1)
- IFNAR2 (interferon alpha and beta receptor subunit 2)
- NDUFA13 (NADH:ubiquinone oxidoreductase subunit A13)
- UBE2K (ubiquitin conjugating enzyme E2 K)
- STAT1 (signal transducer and activator of transcription 1)
- IFI16 (interferon gamma inducible protein 16)
- OAS1 (2'-5'-oligoadenylate synthetase 1)
- IRGM (immunity related GTPase M)
- IFITM2 (interferon induced transmembrane protein 2)
- IFNAR1 (interferon alpha and beta receptor subunit 1)
- ACOD1 (aconitate decarboxylase 1)
- PYHIN1 (pyrin and HIN domain family member 1)
- IFITM1 (interferon induced transmembrane protein 1)
- TRIM6-TRIM34 (TRIM6-TRIM34 readthrough)
- IFITM3 (interferon induced transmembrane protein 3)
- IFNB1 (interferon beta 1)
- PYDC5 (pyrin domain containing 5)
- UBE2G2 (ubiquitin conjugating enzyme E2 G2)
- XAF1 (XIAP associated factor 1)
